GO term: omega peptidase activity
Species: Rattus norvegicus
Database: Gene Ontology annotations
Description: Catalysis of the cleavage of non-standard peptide bonds releasing substituted amino acids such as pyroglutamate or cleave isopeptide bonds, such as many deubiquitinating enzymes.
Identifier: GO:0008242
Parent terms: is a peptidase activity
Child terms with annotated genes: leukotriene-C(4) hydrolase activity (2); beta-aspartyl-peptidase activity (1); pyroglutamyl-peptidase activity (3); gamma-glutamyl-peptidase activity (1); glutathione gamma-glutamate hydrolase (4)
Aspect: molecular function
Evidence codes: EXP inferred from experiment; IEA electronic annotation; ISO sequence orthology

Genes annotated directly (3):
- Ggh (gamma-glutamyl hydrolase): enables, IEA
- Apeh (acylaminoacyl-peptide hydrolase): enables, EXP PMID:15938642; EXP PMID:3305492; IEA; ISO
- Uchl1 (ubiquitin C-terminal hydrolase L1): enables, IEA; ISO

Further genes annotated to more specific terms (8):
Ggt6, Ggt1, Pgpep1, Trhde, Ggt5, Asrgl1, Ggt7, Pgpep1l
